Phenotype: cell cycle progression through the G2/M phase transition: increased rate
Species: Saccharomyces cerevisiae S288C
Database: Saccharomyces Genome Database phenotype annotations
Description: Progression of cells from G2 phase to M phase of the mitotic cell cycle.

Genes whose perturbation gives this phenotype (2):
- MCA1 (Ca(2+)-dependent cysteine protease MCA1): null, classical genetics, YPD medium at pH3.5 PMID:18698411
- CLB6 (B-type cyclin CLB6): null, classical genetics PMID:7651421
